# IRE1-RACK1-PP2A complex (GO:1990630)

Organism: Homo sapiens
Source: miEAA, GO Annotations indirect mature

microRNAs (65):
hsa-miR-649, hsa-let-7a-5p, hsa-miR-665, hsa-miR-186-5p, hsa-miR-199a-5p, hsa-miR-4687-3p, hsa-miR-6893-5p, hsa-miR-4676-5p, hsa-miR-29b-3p, hsa-miR-18a-5p, hsa-miR-940, hsa-miR-124-3p, hsa-let-7g-3p, hsa-miR-183-5p, hsa-miR-4667-3p, hsa-miR-6749-3p, hsa-miR-302f, hsa-miR-4700-3p, hsa-miR-877-5p, hsa-miR-324-3p, hsa-miR-4328, hsa-miR-5193, hsa-miR-296-3p, hsa-miR-6884-5p, hsa-miR-4649-3p,
hsa-miR-5582-5p, hsa-miR-1184, hsa-miR-3929, hsa-miR-490-3p, hsa-miR-6746-5p, hsa-miR-744-5p, hsa-miR-4695-5p, hsa-miR-6808-5p, hsa-miR-7158-3p, hsa-miR-4768-3p, hsa-miR-451b, hsa-miR-4722-5p, hsa-miR-4680-5p, hsa-miR-3173-3p, hsa-miR-196b-5p, hsa-miR-107, hsa-miR-650, hsa-miR-132-3p, hsa-miR-1827, hsa-miR-6887-3p, hsa-miR-1291, hsa-miR-7160-5p, hsa-miR-4310, hsa-miR-575, hsa-miR-4478,
hsa-miR-6891-5p, hsa-miR-7157-5p, hsa-let-7a-2-3p, hsa-miR-6771-5p, hsa-miR-103a-3p, hsa-miR-3612, hsa-miR-192-3p, hsa-miR-1180-3p, hsa-miR-23b-3p, hsa-miR-219b-3p, hsa-miR-1226-3p, hsa-miR-30c-2-3p, hsa-miR-4539, hsa-miR-485-5p, hsa-miR-324-5p
